PRRC2C
Homo sapiens, Harmonizome dataset Pathway Commons Protein-Protein Interactions

proline-rich coiled-coil 2C.  (NCBI Entrez Gene Database, 23215)

Link: http://www.ncbi.nlm.nih.gov/gene/23215
Set type: interacting protein
Association: protein-protein associations from low-throughput or high-throughput protein-protein interaction data
Measurement: association by data aggregation

Genes (1273):
AARS1, ABCE1, ACAD11, ACADM, ACAT1, ACLY, ACO2, ACOT9, ACOX1, ACP1, ACSM3, ACTA2, ACTB, ACTBL2, ACTC1, ACTN1, ACTN3, ACTN4, ACTR2, ACTR3, ADAMTSL4, AFDN, AGBL1, AGL, AGO1,
AGO2, AHCY, AHNAK, AIFM1, AIMP1, AIMP2, AK2, AKAP1, AKAP8, AKAP9, AKR7A2, ALB, ALDH18A1, ALDH2, ALDH3A2, ALDH9A1, ALDOA, ALDOC, ALYREF, AMPD1, ANAPC5, ANK2, ANKFY1, ANKHD1, ANKRD17,
ANP32B, ANXA1, ANXA2, ANXA4, ANXA7, AP2A1, AP2M1, AP2S1, API5, APOBEC3B, APOE, APRT, ARCN1, ARF1, ARF5, ARHGEF2, ARK2N, ARL2, ARPC2, ARPC3, ASB2, ASCC3, ASPH, ATAD3A, ATG2A,
ATG3, ATG4B, ATG7, ATP5F1A, ATP5F1B, ATP5F1C, ATP5F1D, ATP5ME, ATP5MG, ATP5PB, ATP5PD, ATP5PO, ATXN2L, AUH, AURKA, AURKB, AUTS2, BCAS2, BCKDHA, BCR, BICD1, BLVRB, BOLA2, BRD2, BRD8,
BRIX1, BUB3, BUD23, BUD31, BYSL, C18orf32, C19orf53, C1QBP, CACYBP, CAD, CALML5, CALR, CAMK2G, CANX, CAPN1, CAPNS1, CAPRIN1, CAPZA1, CAPZB, CARM1, CAT, CAVIN1, CAVIN3, CBL, CBR3,
CBX3, CCAR1, CCDC106, CCDC59, CCDC86, CCDC88C, CCNL1, CCNL2, CCT2, CCT3, CCT4, CCT5, CCT6A, CCT7, CCT8, CD2AP, CDC16, CDC42, CDC5L, CDK1, CDK11A, CDK11B, CDK2AP1, CDK4, CELF1,
CEP57, CEP76, CFL1, CGN, CHCHD1, CHCHD3, CHD4, CHEK1, CHERP, CHLSN, CHM, CHMP2A, CHMP4B, CHTF18, CIRBP, CKAP4, CKAP5, CLASP2, CLCF1, CLIC1, CLTA, CLTC, CLTCL1, CNBP, CNN1,
CNOT1, COASY, COIL, COL17A1, COLGALT1, COPA, COPB2, COPG2, CORO1C, COXFA4, CPSF1, CPSF2, CPSF6, CPSF7, CPT1A, CRKL, CRYBG1, CSDE1, CSE1L, CSNK1A1, CSNK2A1, CSNK2A2, CSNK2B, CSTB, CSTF1,
CSTF2, CSTF3, CTNNB1, CTNND1, CTPS1, CTSA, CTSD, CTSH, CTTN, CUL3, CWC15, CWC27, CWF19L2, CYCS, CYP2C8, CYP4Z2P, DAP3, DARS1, DARS2, DAZAP1, DBN1, DBR1, DCAF7, DCD, DDB1,
DDOST, DDRGK1, DDX1, DDX17, DDX18, DDX21, DDX23, DDX27, DDX39A, DDX39B, DDX3X, DDX3Y, DDX41, DDX42, DDX46, DDX47, DDX5, DDX50, DDX54, DDX56, DDX6, DECR1, DEK, DGAT2L7P, DHX15,
DHX16, DHX30, DHX36, DHX9, DIAPH1, DIS3, DKC1, DLAT, DLD, DLGAP4, DNAJB1, DNAJC10, DNAJC7, DNM2, DNMT1, DNTTIP1, DOK1, DPY30, DRG1, DSC2, DSG1, DSP, DUT, DYNC1H1, EBNA1BP2,
ECH1, EDC4, EEF1A1, EEF1A2, EEF1B2, EEF1D, EEF1E1, EEF1G, EEF2, EFCAB14, EFTUD2, EHHADH, EIF2S1, EIF2S3, EIF3A, EIF3B, EIF3C, EIF3D, EIF3E, EIF3F, EIF3G, EIF3H, EIF3I, EIF3J, EIF3K,
EIF3L, EIF3M, EIF4A1, EIF4A3, EIF4B, EIF4E, EIF4G1, EIF4G2, EIF4G3, EIF4H, EIF5A, EIF5A2, ELAVL1, EMD, EMG1, ENO1, ENO2, EPB41L5, EPDR1, EPN1, EPPK1, EPRS1, EPS15, EPS15L1, ERH,
ERLIN1, ESD, ESF1, ESR1, ESR2, ESYT1, ETF1, EWSR1, EXOSC4, EXOSC5, EXOSC6, EXOSC9, EZR, F7, FAM120A, FAM91A1, FAR1, FARSB, FASN, FASTKD2, FBL, FBRS, FBRSL1, FERMT3, FGFBP1,
FIP1L1, FKBP4, FLCN, FLG, FLG2, FLNA, FLNB, FLNC, FLOT1, FMR1, FNIP1, FSCN1, FTSJ3, FUBP1, FUBP3, FUS, FXR1, G3BP1, G3BP2, GABARAP, GABARAPL1, GABARAPL2, GALK1, GANAB, GAPDH,
GART, GCN1, GEMIN5, GFAP, GIGYF1, GLRX3, GMPS, GNAI3, GNB1L, GNB3, GNL2, GNL3, GOLGA3, GOLGA4, GOLGA7, GP1BB, GPATCH2, GPC4, GPC6, GRB2, GRWD1, GSN, GSPT1, GSTK1, GSTP1,
GTF2B, GTF2I, GTF3C1, GTF3C4, GTF3C5, GTPBP10, GTPBP4, GVINP1, GYG1, GYS1, H1-1, H1-10, H1-2, H1-3, H1-4, H1-5, H2AC4, H2BC13, H2BC21, H3-4, H4C6, HACD3, HADHA, HADHB, HAGHL,
HAUS2, HBA2, HBE1, HBG1, HBG2, HBZ, HCFC1, HCFC2, HDLBP, HEATR1, HEATR4, HINFP, HIP1, HIP1R, HIRIP3, HK2, HMGA1, HMGB2, HNRNPA0, HNRNPA1, HNRNPA2B1, HNRNPA3, HNRNPAB, HNRNPC, HNRNPD,
HNRNPDL, HNRNPF, HNRNPH1, HNRNPH2, HNRNPH3, HNRNPK, HNRNPL, HNRNPLL, HNRNPM, HNRNPR, HNRNPU, HNRNPUL1, HNRNPUL2, HP1BP3, HPRT1, HPSE, HR, HSD17B10, HSD17B4, HSP90AA1, HSP90AA2P, HSP90AB1, HSP90B1, HSPA1B, HSPA1L,
HSPA4, HSPA5, HSPA6, HSPA7, HSPA8, HSPA9, HSPB1, HSPD1, HSPE1, HSPH1, HTATSF1, IARS1, IFI16, IGF2BP1, IGF2BP2, IGF2BP3, IGF2R, IGHG1, IGHG2, IGHM, IGKV1-5, ILF2, ILF3, IMMT, IMP3,
IMPDH2, INPPL1, IPO5, IPO7, IQGAP1, IST1, ITGA4, ITGA5, ITSN2, JUP, KARS1, KATNAL2, KBTBD6, KCNAB1, KCNAB2, KCTD12, KEAP1, KHDRBS1, KHSRP, KIDINS220, KIF2C, KIFC1, KMT2A, KPNA2, KPNB1,
KRI1, KRT1, KRT10, KRT13, KRT14, KRT16, KRT17, KRT19, KRT2, KRT24, KRT3, KRT4, KRT5, KRT6A, KRT6B, KRT6C, KRT75, KRT76, KRT77, KRT8, KRT82, KRT9, KYAT3, LAD1, LARP1,
LARP4, LARP4B, LARS1, LAS1L, LDHA, LDHB, LETM2, LGALS1, LGALS3BP, LGALS7B, LGMN, LGR4, LIG3, LMNA, LMNB1, LONP1, LRPPRC, LRRC1, LRRC59, LSM12, LSM14A, LSM2, LSM3, LSM6, LSM7,
LYAR, LYPLA1, LYPLA2, MACF1, MACROD1, MACROH2A1, MAP1S, MAP4, MAPK1, MAPRE1, MARK2, MARK3, MARS1, MATR3, MBNL1, MCM2, MCM3, MCM4, MCM5, MCM7, MDH2, MDM2, MDN1, ME2, MED1,
MED12, MED13, MED14, MED16, MED17, MED23, MED24, MED27, MED4, MEMO1, MGME1, MICU1, MIDEAS, MIF, MOGS, MOV10, MPO, MRM1, MRPL11, MRPL12, MRPL19, MRPL43, MRPL44, MRPL45, MRPL48,
MRPL9, MRPS11, MRPS14, MRPS15, MRPS16, MRPS18B, MRPS18C, MRPS2, MRPS21, MRPS22, MRPS23, MRPS27, MRPS28, MRPS31, MRPS34, MRPS35, MRPS5, MRPS7, MRPS9, MRTO4, MSH2, MTA2, MTDH, MTFMT, MTHFD1,
MTHFD1L, MTREX, MYBBP1A, MYH9, MYL6, MYLK2, MYO18A, MYO1C, MYO3B, NAA15, NAA38, NACA, NAP1L1, NAPA, NAT10, NBPF8, NBR1, NCAPD3, NCBP1, NCOA3, NCOA7, NDUFA2, NDUFS1, NDUFS3, NEDD4,
NEK9, NELFB, NELFE, NIF3L1, NIPSNAP1, NIPSNAP2, NKAP, NKAPD1, NME1, NOA1, NOC3L, NOLC1, NONO, NOP14, NOP16, NOP53, NOP56, NOP9, NPM1, NQO1, NR3C1, NRF1, NRIP1, NRP1, NSMAF,
NSUN2, NTPCR, NUCLEOLIN, NUDC, NUDT1, NUDT21, NUFIP2, NUP155, NUP188, NUP205, NUP210, NUP214, NUP88, NUP93, NUSAP1, NXF1, PABPC1, PABPC1L, PABPC3, PABPC4, PABPC5, PABPN1, PAFAH1B3, PAICS, PARP1,
PBRM1, PCBD1, PCBP1, PCBP2, PCGF3, PCGF5, PCM1, PCMT1, PDCD10, PDCD6, PDCD6IP, PDHA1, PDIA3, PDIA6, PELP1, PES1, PFDN2, PFKL, PFKP, PFN1, PFN2, PGAM2, PGAM5, PGK1, PHB1,
PHB2, PHF3, PHF5A, PHGDH, PI4KA, PICALM, PIK3R2, PIK3R4, PIN1, PIP, PIP4K2A, PIP4K2B, PIP4K2C, PKM, PKP1, PKP3, PLEC, PLK1, PLOD1, PLOD3, PLRG1, PLS3, PMVK, PNN, PNO1,
PNP, PNPLA6, POF1B, POLD1, POLD2, POLD3, POLDIP3, POLR1A, POLR1C, POLR1G, POLR2A, POLR2B, POLR2C, POLR2D, POLR2E, POLR2H, POLR2I, POLR3C, POP1, PPA1, PPIA, PPID, PPIG, PPIH, PPIL1,
PPIL4, PPP1CA, PPP1CB, PPP1CC, PPP1R10, PPP2CA, PPP2R1A, PPP2R2B, PPT1, PRDX1, PRDX2, PRDX3, PRDX4, PRDX6, PREPL, PRKCI, PRKDC, PRKN, PRKRA, PRMT1, PRMT5, PROSER2, PRPF19, PRPF3, PRPF31,
PRPF38B, PRPF39, PRPF4, PRPF6, PRPF8, PRPH, PRRC2A, PSMA1, PSMA4, PSMA6, PSMA7, PSMB1, PSMB2, PSMB5, PSMC3, PSMC5, PSMC6, PSMD1, PSMD11, PSMD12, PSMD13, PSMD2, PSMD3, PSMD9, PSME3,
PSPC1, PTBP1, PTBP3, PTCD3, PTGES3, PTPN11, PTPN23, PTRH2, PUF60, PUM1, PUS1, PWP1, PYCR1, PYCR3, QARS, QKI, QPCT, RAB10, RAB15, RAB1A, RAB33B, RAB35, RAB39A, RAB7A, RAC1,
RAC2, RACK1, RALY, RAN, RANBP1, RANBP2, RANBP6, RAP1B, RAP2B, RARS1, RARS2, RASAL3, RAVER1, RBBP4, RBBP6, RBM10, RBM14, RBM15, RBM17, RBM19, RBM22, RBM25, RBM26, RBM27, RBM3,
RBM34, RBM39, RBM4, RBM42, RBM43, RBM47, RBMX, RBMXL2, RCBTB1, RCC1, RCC2, RCN2, RDX, RECQL, RFC2, RFC4, RING1, RMDN3, RNF111, RNF2, RNMT, RO60, RPA1, RPF2, RPL10,
RPL10A, RPL10L, RPL11, RPL12, RPL13, RPL13A, RPL13AP3, RPL14, RPL15, RPL17, RPL18, RPL18A, RPL19, RPL21, RPL22, RPL23, RPL23A, RPL24, RPL26, RPL26L1, RPL27, RPL27A, RPL29, RPL3, RPL30,
RPL31, RPL32, RPL35, RPL36, RPL36A, RPL36AL, RPL37, RPL38, RPL3L, RPL4, RPL5, RPL6, RPL7, RPL7A, RPL8, RPLP0, RPLP1, RPLP2, RPN1, RPP38, RPS10, RPS11, RPS12, RPS13, RPS14,
RPS15, RPS15A, RPS16, RPS17, RPS18, RPS19, RPS2, RPS20, RPS21, RPS23, RPS24, RPS25, RPS26, RPS27, RPS27L, RPS28, RPS29, RPS3, RPS3A, RPS4X, RPS4Y1, RPS5, RPS6, RPS7, RPS8,
RPS9, RPSA, RPTN, RRBP1, RRP12, RRP1B, RRS1, RSL1D1, RTCA, RTCB, RTRAF, RUVBL2, RYBP, S100A10, S100A11, S100A16, S100A7, S100A8, S100A9, SAFB2, SAMHD1, SAP18, SAP30BP, SAR1B, SARS1,
SART1, SART3, SCAF11, SCAP, SCN1A, SCRIB, SDAD1, SDC2, SDCBP, SDHA, SDHB, SEC23A, SEC24A, SEC24B, SEC24C, SEC31A, SEM1, SEPTIN2, SEPTIN7, SEPTIN9, SERBP1, SERPINB13, SERPINB2, SERPINB3, SERPINB4,
SF1, SF3A1, SF3A2, SF3A3, SF3B1, SF3B2, SF3B3, SF3B4, SF3B5, SFN, SFPQ, SGPL1, SHMT2, SIN3A, SIPA1L2, SIRT7, SLC1A3, SLC25A3, SLC25A5, SLC2A1, SLC3A2, SLC7A6, SLIRP, SLTM, SMARCA4,
SMARCA5, SMARCC1, SMARCC2, SMC1A, SMCHD1, SMN2, SMTN, SND1, SNRNP200, SNRNP70, SNRPA1, SNRPB, SNRPB2, SNRPC, SNRPD1, SNRPD2, SNRPD3, SNRPE, SNRPF, SNRPG, SNU13, SNX3, SOX15, SPATS2L, SPRR1B,
SPTAN1, SPTBN1, SQSTM1, SREK1, SRI, SRM, SRP14, SRP9, SRPRA, SRPRB, SRRM1, SRRT, SRSF1, SRSF11, SRSF2, SRSF3, SRSF4, SRSF5, SRSF6, SRSF7, SRSF9, SSB, SSBP1, SSR1, SSR4,
SSRP1, STAT5B, STBD1, STIP1, STMN1, STOM, STON2, STRAP, SUB1, SUPT16H, SUPT5H, SYK, SYMPK, SYNCRIP, SYNE1, SYNGAP1, TAF15, TAGLN2, TARDBP, TARS1, TBC1D15, TBC1D2B, TCERG1, TCOF1, TCP1,
TDRD5, TECR, TENM3, TEX10, TF, TFAM, TFB2M, TFG, TGM1, THBS1, THOC6, THRAP3, TIA1, TIAL1, TIMM50, TJP1, TMED10, TMEM109, TMEM160, TMEM214, TMPO, TNPO1, TNRC6B, TOGARAM1, TOMM34,
TOP1, TOP2A, TOX4, TP53, TPR, TRA2A, TRAP1, TRIM21, TRIM24, TRIM25, TRIM28, TRIM29, TRMT112, TRMT6, TRMT61A, TSLIG3B, TSR1, TTC9C, TTLL12, TUBA1C, TUBA4A, TUBB, TUBB1, TUBB4B, TUBB6,
TUFM, TXN, TYMS, U2AF1, U2AF2, U2SURP, UBA52, UBAP2L, UBC, UBE2M, UBE2NL, UBL5, UBR4, UCK2, UFL1, UPF1, USP10, USP39, USP7, UTP14A, UTP18, UTP3, VAMP8, VAPA, VARS1,
VASP, VCAM1, VCL, VCP, VDAC1, VDAC2, VIM, VPS35, VTA1, VTN, WBP2, WDR11, WDR18, WDR36, WDR45B, WDR5, WDR62, WDR77, XAB2, XPO1, XPO5, XRCC1, XRCC5, XRCC6, XRN2,
YAE1, YAF2, YARS1, YARS2, YBX1, YES1, YTHDC2, YTHDF2, YTHDF3, YWHAB, YWHAE, YWHAZ, ZC3H11A, ZC3H15, ZC3H18, ZC3H4, ZC3HAV1, ZCCHC3, ZCCHC8, ZFP91, ZFR, ZNF687, ZYX
